Therapeutic Target Database, clinical trial target

Drugs by highest clinical status
Phase 1: MORAb-022

Function: Immunoglobulins, also known as antibodies, are membrane-bound or secreted glycoproteins produced by B lymphocytes. In the recognition phase of humoral immunity, the membrane-bound immunoglobulins serve as receptors which, upon binding of a specific antigen, trigger the clonal expansion and differentiation of B lymphocytes into immunoglobulins-secreting plasma cells. Secreted immunoglobulins mediate the effector phase of humoral immunity, which results in the elimination of bound antigens (PubMed:22158414, PubMed:20176268). The antigen binding site is formed by the variable domain of one heavy chain, together with that of its associated light chain. Thus, each immunoglobulin has two antigen binding sites with remarkable affinity for a particular antigen. The variable domains are assembled by a process called V-(D)-J rearrangement and can then be subjected to somatic hypermutations which, after exposure to antigen and selection, allow affinity maturation for a particular antigen (PubMed:20176268, PubMed:17576170).
Synonyms: Immunoglobulin gamma-1 heavy chain NIE
Gene: NIE
Target: Immunoglobulin gamma-1 heavy NIE (NIE)
